# N-acylethanolamine metabolic process

Organism: Saccharomyces cerevisiae S288C
Source: Gene Ontology annotations
Aspect: biological process
Evidence codes: IBA biological aspect of ancestor; IMP mutant phenotype

The chemical reactions and pathways involving N-acylethanolamines. An N-acylethanolamine is an ethanolamine substituted at nitrogen by an acyl group.

Genes annotated directly (1):
- FMP30 (N-acetylphosphatidylethanolamine-hydrolyzing phospholipase D): involved in, IMP PMID:15878693; IBA

Identifier: GO:0070291
Synonyms: N-acylethanolamine metabolism; NAE metabolic process; NAE metabolism
Parent terms: is a primary alcohol metabolic process
